# adult olfactory receptor neuron Ir84a

Organism: Drosophila melanogaster
Source: Alliance of Genome Resources curated wild-type expression

Adult olfactory receptor neuron that expresses the Ionotropic receptor (Ir) 84a and the co-receptor Ir8a (Benton et al., 2025). Its dendrite transduces signals from the antennal coeloconic sensillum ac4 (Benton et al., 2009). It responds to phenylacetic acid and phenylacetaldehyde (Benton et al., 2025). Its axon innervates antennal lobe glomerulus VL2a bilaterally, following the antennal lobe commissure (Grosjean et al., 2011; Silbering et al., 2011). It develops from an Nab precursor (Benton et al., 2025). There are around 30 of these cells on each side in females and 24 in males (Grabe et al., 2016).

Genes expressed here (16):
- Ir8a (Ionotropic receptor 8a): (adult stage, in situ reporter) PMID:25412082
- dpr16 (defective proboscis extension response 16): (adult stage, in situ reporter) PMID:30102700
- dpr5 (defective proboscis extension response 5): (adult stage, in situ reporter) PMID:30102700
- dpr9 (defective proboscis extension response 9): (adult stage, in situ reporter) PMID:30102700
- DIP-delta (Dpr-interacting protein delta): (adult stage, in situ reporter) PMID:30102700
- dpr6 (defective proboscis extension response 6): (adult stage, in situ reporter) PMID:30102700
- DIP-theta (Dpr-interacting protein theta): (adult stage, in situ reporter) PMID:30102700
- dpr11 (defective proboscis extension response 11): (adult stage, in situ reporter) PMID:30102700
- dpr8 (defective proboscis extension response 8): (adult stage, in situ reporter) PMID:30102700
- Ir84a (Ionotropic receptor 84a): (adult stage, in situ reporter) PMID:21940430; (adult stage, in situ reporter) PMID:21964331
- ppk23 (pickpocket 23): (adult stage, in situ reporter) PMID:22457513
- DIP-eta (Dpr-interacting protein eta): (adult stage, in situ reporter) PMID:30102700
- fru (fruitless): (adult stage, in situ reporter) PMID:21964331
- rn (rotund): (adult stage, in situ reporter) PMID:24268416
- dpr10 (defective proboscis extension response 10): (adult stage, in situ reporter) PMID:30102700
- ppk25 (pickpocket 25): (adult stage, in situ reporter) PMID:22457513

Identifier: FBbt:00110007
Synonyms: ionotropic receptor neuron Ir84a; Ir84a ac4; ORN (VL2a); ORN ac4A; ORN ac4Y; ORN Ir84a
Parent terms: is a antennal olfactory receptor neuron of coeloconic sensillum; is a bilateral antennal lobe receptor neuron
